Organism: Homo sapiens
Source: Harmonizome dataset Pathway Commons Protein-Protein Interactions
Set type: interacting protein
Association: protein-protein associations from low-throughput or high-throughput protein-protein interaction data
Measurement: association by data aggregation

Genes (647):
ACACA, ACSL4, ACSS2, ACTA2, ACTB, ACTBL2, ACTG1, ACTN1, AGR2, AHCY, AIFM1, AIMP1, ALB, ALDH3A2, ALYREF, AMPD1, ANPEP, ANXA11, ANXA2, ANXA7, AP1B1, AP3S1, ARCN1, ARF1, ARFGEF2,
ARG1, ARHGAP1, ARHGDIB, ARRB1, ASAH1, ATG3, ATG4B, ATG7, ATP1A2, ATP5F1A, ATP5F1B, ATP6V1B2, ATP6V1H, BABAM2, BAG4, BAG6, BCAS2, BCKDHA, BPNT1, BRIX1, BZW1, BZW2, C11orf58, C18orf32, C1QBP,
C8orf33, CAD, CALR, CAND1, CAPG, CAPZA1, CAPZA2, CAPZB, CASP3, CBR3, CBX4, CCDC22, CCT2, CD9, CDC5L, CDK2, CERT1, CES2, CFL1, CHD4, CKB, CLTA, CLTC, CLTCL1, CNN3,
COA6, COASY, COG1, COG4, COG6, COPA, COPB1, COPB2, COPG1, COPG2, COPS2, COPS3, COPS4, COPS5, COPS6, COPS7A, COPS7B, COPS8, COPZ1, COXFA4, CPSF1, CPSF6, CSE1L, CSTB, CTPS1,
CTSA, CUL2, CUL3, CUL4A, CYFIP1, DAP3, DAXX, DAZAP1, DBNL, DCTN2, DDB1, DDX1, DDX17, DDX21, DDX24, DDX27, DDX3X, DDX5, DERA, DGAT2L7P, DHX15, DHX30, DHX57, DHX9, DKC1,
DNAAF4, DNAAF5, DNAJA1, DNAJC10, DNM2, DRG1, DSP, DSTN, DTYMK, DUT, DYNC1H1, ECPAS, EEF1A1, EEF1A2, EEF1B2, EEF1G, EEF2, EFHD2, EFTUD2, EHD1, EIF4A1, EIF5A, EIF6, ELAVL1, ELMO1,
ENO1, ENO2, EPB41L2, ERO1A, ESYT1, EWSR1, EXOC4, EXOSC1, EXOSC10, EXOSC2, EXOSC4, EXOSC9, EZR, FANCD2, FANCI, FASN, FAU, FBL, FIG4, FLCN, FLNA, FLNB, FLNC, FNIP1, FNTB,
FTSJ3, FUBP1, FUS, FXR2, G3BP1, G6PD, GABARAP, GABARAPL2, GAPDH, GAR1, GDI1, GFAP, GLA, GLMN, GMPPA, GNE, GNL3, GON7, GOPC, GPA33, GPC4, GPC6, GPN1, GPSM1, GRSF1,
GRWD1, GSTP1, GTF2I, H1-0, H1-10, H1-2, H2AC4, H2AZ2, H2BC13, H2BC21, H4C6, HACD3, HADHA, HADHB, HAT1, HGS, HID1, HLA-B, HMGB1, HNF4A, HNRNPA0, HNRNPA1, HNRNPA2B1, HNRNPA3, HNRNPAB,
HNRNPC, HNRNPD, HNRNPDL, HNRNPF, HNRNPH1, HNRNPH2, HNRNPH3, HNRNPK, HNRNPL, HNRNPM, HNRNPR, HNRNPU, HP1BP3, HPRT1, HSD17B10, HSD17B4, HSDL2, HSF1, HSP90AA1, HSP90AA2P, HSP90AB1, HSP90B1, HSPA1B, HSPA1L, HSPA4,
HSPA5, HSPA6, HSPA7, HSPA8, HSPA9, HSPD1, HSPE1, HSPH1, HTT, HUWE1, IARS1, IGF2BP1, IGF2BP2, IGF2BP3, ILF2, ILF3, IPO4, IPO5, IQGAP1, IQGAP2, IQGAP3, IREB2, KBTBD6, KCNH2, KEAP1,
KHSRP, KIF5B, KLC4, KNTC1, KPNB1, KRT1, KRT10, KRT13, KRT14, KRT16, KRT2, KRT24, KRT5, KRT6C, KRT71, KRT75, KRT9, KYAT3, LAP3, LARP1, LASP1, LDHA, LGALS3BP, LGALS4, LGMN,
LLGL1, LRSAM1, LSM2, LTN1, LYAR, MAP7, MAPK3, MAPK8, MATR3, MCM3, MDH2, MIF, MINPP1, MOV10, MPP2, MROH1, MSH6, MSN, MTHFD1, MTREX, MVB12A, MX1, MYBBP1A, MYH11, MYH14,
MYH9, MYL12B, MYL6, MYL6B, MYO1B, MYO1C, MYO1E, MYO1F, MYO6, NADSYN1, NAP1L1, NCKAP1, NCOA7, NEDD4, NEDD8, NEK9, NIP7, NIPSNAP1, NIPSNAP2, NKRF, NOP2, NPLOC4, NPM1, NSMAF, NTPCR,
NUCB1, NUCLEOLIN, NUDT1, NUDT16L1, NUDT21, NUP210, NUP88, NXF1, OLA1, OSBP, OXSR1, PABPC1, PABPC4, PAICS, PARP6, PCBD1, PCBP1, PCNA, PDCD6, PDHB, PDIA3, PDIA6, PDLIM5, PDXK, PFKFB2,
PFKL, PFKM, PFKP, PFN1, PHGDH, PIAS1, PIAS3, PIP4K2C, PKM, PLA2G4A, PLCD3, PLEK2, PLIN3, PLOD1, PLRG1, PLS1, POFUT2, POLR1A, PPA1, PPIA, PPIB, PPP1CC, PPP2CA, PPP2R1A, PPP2R2B,
PRDX1, PRDX2, PRDX3, PRDX4, PRH2, PRKAA1, PRKAG1, PRKAR1A, PRKCA, PRKCI, PRKCZ, PRKDC, PRPF19, PRPF6, PRPS2, PSMB1, PSMC4, PSME3, PTBP1, PTER, PUF60, PWP1, PYGB, RAB10, RAB11A,
RAB11B, RAB3GAP2, RAB5B, RAB5C, RAB7A, RAC1, RAC2, RACK1, RAD23B, RAN, RANBP6, RANBP9, RBBP4, RBM14, RBM28, RBM39, RBMXL2, RCBTB1, RCC2, RCN2, RFC5, RNMT, RO60, RPF2, RPL10,
RPL10A, RPL10L, RPL11, RPL12, RPL13, RPL14, RPL15, RPL18, RPL18A, RPL19, RPL21, RPL22, RPL23, RPL23A, RPL24, RPL26L1, RPL27, RPL28, RPL3, RPL30, RPL31, RPL36, RPL37A, RPL4, RPL5,
RPL6, RPL7A, RPL7L1, RPL8, RPLP0, RPLP1, RPLP2, RPS10, RPS13, RPS14, RPS15A, RPS16, RPS17, RPS18, RPS2, RPS20, RPS23, RPS24, RPS25, RPS3, RPS4X, RPS5, RPS6, RPS7, RPS8,
RPS9, RRP1, RRS1, RSL1D1, RSU1, RTCB, SCP2, SDHA, SDHB, SEC23A, SEC23B, SEC24A, SEC24B, SEC24C, SEPTIN2, SEPTIN7, SEPTIN9, SERBP1, SERPINB1, SERPINB6, SET, SF3B1, SF3B3, SFPQ, SGTA,
SLC25A3, SLC25A5, SLC25A6, SLK, SMARCB1, SMG1, SNRNP200, SNRNP70, SNRPA, SNRPB, SNRPC, SNRPD1, SNRPD2, SNRPD3, SNRPE, SNRPG, SNX2, SPTAN1, SPTBN1, SQSTM1, SRP14, SRP68, SRP72, SRRM2, SRSF1,
SRSF10, SRSF3, SRSF5, SRSF7, SSB, SSBP1, SSR4, ST13P4, STARD10, STAT1, STAT3, STBD1, STRN3, SUMO1, SUPT16H, SYNCRIP, TAF15, TAGLN2, TALDO1, TBC1D15, TCP1, TEFM, TEX10, TFG, THOC6,
TIA1, TIAL1, TIMM50, TKFC, TLN1, TMEM160, TMPO, TNPO1, TNRC6B, TOP1, TP53I3, TPI1, TPM3, TPT1, TRA2A, TRAP1, TRIM28, TSR1, TSR2, TTC39B, TUBA1C, TUBA4A, TUBB, TUBB1, TUBB2A,
TUBB4B, TUFM, TXN, U2AF1, U2AF2, U2SURP, UBA1, UBA2, UBA5, UBA52, UBC, UBE2I, UBE2O, UBQLN1, UBXN1, UGP2, UNC45A, UNC80, VAC14, VIM, VPS35, VSNL1, VTA1, WBP2, WDFY3,
WDR11, WDR77, XPO1, XPO5, XPO7, XPOT, XRCC5, XRCC6, XRN2, YAE1, YBX1, YBX3, YTHDC2, YTHDF2, YWHAE, YWHAQ, YWHAZ, ZC3H4, ZC3HAV1L, ZDHHC17, ZNF510, ZW10

Gene set: CBS
cystathionine-beta-synthase. The protein encoded by this gene acts as a homotetramer to catalyze the conversion of homocysteine to cystathionine, the first step in the transsulfuration pathway. The encoded protein is allosterically activated by adenosyl-methionine and uses pyridoxal phosphate as a cofactor. Defects in this gene can cause cystathionine beta-synthase deficiency (CBSD), which can lead to homocystinuria. Multiple alternatively spliced transcript variants have been found for this gene. [provided by RefSeq, May 2010] (NCBI Entrez Gene Database, 875)
Link: http://www.ncbi.nlm.nih.gov/gene/875
